T-helper 17 cell chemotaxis
Rattus norvegicus, Gene Ontology annotations

The directed movement of a T-helper 17 cell in response to an external stimulus.

Identifier: GO:0035705
Synonyms: Th17 cell chemotaxis
Parent terms: is a T cell chemotaxis
Aspect: biological process
Evidence codes: ISO sequence orthology; ISS sequence or structural similarity

Genes annotated directly (1):
- Ccr2 (C-C motif chemokine receptor 2): involved in, ISS; ISO
